Organism: Bos taurus
Source: Gene Ontology annotations
Aspect: molecular function
Evidence codes: IBA biological aspect of ancestor; NAS non-traceable author statement

Genes annotated directly: enables, IBA (15):
COL8A2, COL11A2, COL4A1, COL5A3, COL11A1, COL17A1, COL18A1, COL9A2, COL23A1, COL10A1, COL5A1, COL1A2, COL2A1, COL1A1, COL4A3

Complexes and other annotated entities (1):
- Collagen type IX trimer: enables, NAS PMID:27897211

GO term: extracellular matrix structural constituent conferring tensile strength
A constituent of the extracellular matrix that enables the matrix to resist longitudinal stress.
Identifier: GO:0030020
Parent terms: is a extracellular matrix structural constituent
